Organism: Homo sapiens
Source: Enrichr library Rare Diseases AutoRIF ARCHS4 Predictions
Set type: genes associated with a disease
Resource: https://amp.pharm.mssm.edu/geneshot/

Genes (200):
GNA11 FABP2 PNPLA2 GPT ENTPD8 MEP1A OAF NHERF4 SLC39A5 PRAP1 CES2 PLEKHG6 GUCA2A CPO SMLR1 SERPINF2 MISP ACE2 MUC17 CYP4F2 PCK1 TMEM253 RBP2 APOC1 CEBPA
SLC51B MALRD1 AGT ADIPOR2 NAT2 NR1I2 P4HB ACSS2 DEFA6 SLC23A1 XPNPEP2 SLC6A8 PROC SLC25A1 GBA3 C1orf115 TMEM82 AQP7 BTNL3 SERPIND1 ITLN2 APOH ISX NUCB1 STBD1
C2 BTNL8 AMBP AOC1 ANPEP EPS8L3 C11orf86 SULT1A2 GUCY2C CLUH FABP6 OGDH PCK2 ACOX1 SLC6A19 ILRUN LONP1 BAG6 REEP6 MEP1B EPS8L2 MTTP TAOK2 PLA2G12B CIDEC
ACY1 DEFA5 MINK1 ASS1 MAOA CCL15-CCL14 DPEP1 PRR15L CYP2J2 SLC10A2 INF2 TM4SF5 PTPRH TMEM37 CDHR5 ALPI SLC5A12 GPAM SLC5A9 TJP2 PLS1 ATP1A1 GJB1 PCYT2 SDCBP2
NR1H4 ACADVL SEC16B CLCA1 SLC5A1 MALL SEPHS2 SELENOP A1CF SLC7A9 SLC39A7 RETSAT CYP4F12 BAIAP2L2 FGFR4 KHK MOGS PC AOC3 MYO1C VIL1 SLC39A14 TST ESRRA CERS2
APOA4 GPD1 AKR7A3 BOK RBP4 RRBP1 SI RP11-407N17.3 ALDH2 DGAT1 MGAT4B SDF4 PHGR1 ENPEP GUCA2B UPF1 CIDEB SLC15A1 PLCB3 POR ACADS GLUD1 MOGAT2 FABP1 MLXIPL
HNF4A NFE2L1 DNM2 UNC5CL NOP9 KIF1C TMIGD1 ALDOB CLRN3 CYP2C18 ARHGEF16 DHRS11 PLB1 NAALADL1 TSPAN8 SLC34A3 ALDH4A1 G6PC1 OTC ACSL5 TRIM15 AMN CDHR2 ORMDL3 SEMA4G
IL22RA1 SLC13A2 F2 GLYCTK ASGR2 RAB17 TMBIM1 SEMA3G SURF4 KIAA2013 SERPINA1 LRP5 CREB3L3 SLC28A1 HNF4G UGT2A3 TKFC MYO1A CLDN15 MST1 AGPAT2 C4A HKDC1 SLC2A2 APOC3

Set: Defective apolipoprotein B-100
